Organism: Mus musculus
Source: miEAA, miRWalk GO mature

microRNAs (10):
mmu-miR-126a-3p, mmu-miR-149-5p, mmu-miR-17-5p, mmu-miR-24-3p, mmu-miR-26a-5p, mmu-miR-301b-3p, mmu-miR-324-3p, mmu-miR-541-5p, mmu-miR-7b-5p, mmu-miR-9-5p

microRNA set: GO0050847 progesterone receptor signaling pathway
